Structure: bulbourethral gland
Species: Mus musculus
Database: Alliance of Genome Resources curated wild-type expression
Identifier: EMAPA:38341
Parent terms: is a reproductive system gland
Child terms with annotated genes: bulbourethral gland of male (14)
Aspect: anatomical structure

Genes expressed here (1):
- Rras2 (RAS oncogene related 2): (TS28, RT-PCR) PMID:22535521

Further genes annotated to more specific terms (14):
Ar, Dnmt1, Hoxa13, Kdm1a, Nkx3-1, Sox9, Tmprss2, Wnt10a, Wnt16, Wnt4, Wnt5b, Wnt6, Wnt7b, Wnt9a
